mitochondrial matrix
Macaca mulatta, Gene Ontology annotations

The gel-like material, with considerable fine structure, that lies in the matrix space, or lumen, of a mitochondrion. It contains the enzymes of the tricarboxylic acid cycle and, in some organisms, the enzymes concerned with fatty acid oxidation.

Identifier: GO:0005759
Synonyms: mitochondrial lumen
Parent terms: is a intracellular organelle lumen; part of mitochondrion
Child terms with annotated genes: PAM complex, Tim23 associated import motor (6); gamma DNA polymerase complex (2); mitochondrial ribosome (77); mitochondrial fatty acid beta-oxidation multienzyme complex (3); mitochondrial processing peptidase complex (3); mitochondrial nucleoid (47)
Aspect: cellular component
Evidence codes: IBA biological aspect of ancestor; IEA electronic annotation; ISS sequence or structural similarity

Genes annotated directly (14):
- PCK2 (phosphoenolpyruvate carboxykinase 2, mitochondrial): is active in, IBA; IEA
- TRMT5 (tRNA methyltransferase 5): located in, IEA; ISS | is active in, IBA
- ANGEL2 (angel homolog 2): is active in, IBA; IEA
- CDK1 (cyclin dependent kinase 1): colocalizes with, IEA
- SIRT3 (sirtuin 3): part of, IEA
- ALKBH7 (alkB homolog 7): located in, IEA | part of, IEA
- TP53 (tumor protein p53): located in, IEA; ISS
- FOXO3 (forkhead box O3): colocalizes with, IBA; IEA
- NGB (neuroglobin): located in, IEA; ISS
- METTL15 (methyltransferase like 15): located in, IEA | is active in, IBA; IEA
- NLN (neurolysin): is active in, IBA; IEA
- C1QBP (complement C1q binding protein): is active in, IBA | located in, IEA | part of, IEA
- NRDC (nardilysin convertase): is active in, IEA; IBA
- CCNB1 (cyclin B1): colocalizes with, IBA; IEA

Genes annotated directly: is active in, IBA | located in, IEA (22):
SARDH AK4 THEM4 LOC693438 FASTKD4 SIRT5 ACSS3 COASY SIRT4 PDHA2 PRIMPOL ERAL1 NSUN3 PITRM1 ACSM1 OAT TRUB2 GLRX5 PDPR EXD2 HSPD1 TFB2M

Genes annotated directly: located in, IEA | is active in, IBA (13):
ACSM3, ADPRS, AK3, CS, ETFBKMT, LACTB2, LONP1, LYRM7, MIPEP, NAGS, PUSL1, SPATA18, WARS2

Genes annotated directly: located in, IEA | is active in, IEA (21):
DLST MTHFD2 DBT PDSS1 DLD MDH2 ABAT RTN4IP1 BCKDHB ECHS1 OGDH ALAS1 NIPSNAP2 GCDH ALDH4A1 PMPCB FPGS PMPCA PRORP ALDH18A1 NIPSNAP1

Genes annotated directly: located in, IEA (143):
LOC114670386 PCCA PGK1 F7CRT4 DHX30 SARS2 SDHAF2 YWHAG HSD17B8 REXO2 AUH POLRMT PDK3 PDK2 SDHAF1 PHYKPL METTL17 PRODH METTL4 BCL2L1 PTCD3 MMUT YARS2 GRSF1 PPTC7
ETFB DECR2 PC GRPEL2 CCAR2 CBR4 AGXT2 PDE12 TTC5 PDHA1 ACOT7 PYROXD2 GLUD1 MRPS15 MRPL44 A0A5F7ZRZ2 NEURL4 ALAS2 ACAD8 HMGCL OTC GFM1 EARS2 MLYCD PDK4
ECI1 SUPV3L1 POLDIP2 FDX2 PARK7 MRM1 PCCB NME6 TIMM44 PNPT1 RPUSD3 ABHD11 POLG ACADSB DLAT FDX1 TYMS CLPP AURKAIP1 TRMT2B ACADL DHFR2 MTG2 GTPBP8 AK2
NARS2 DNAJA3 MRPL12 GOT2 ECHDC2 MCCC1 MTIF2 ETFA NDUFA9 LRPPRC ADHFE1 OSGIN1 TRAP1 HADH ACADM DARS2 RCC1L ACSS1 ACOT11 FARS2 BDH1 DHTKD1 PDHX GFM2 LARS2
SDHAF3 DAP3 TFAM ETNPPL LOC704249 NUBPL TST NDUFA10 IARS2 PDK1 HIBCH MTHFS BCKDK MAIP1 PARS2 NFS1 OGDHL NUDT1 GRPEL1 POLG2 BCKDHA CASQ1 LRRK2 GUF1 MTHFD2L
SOD2 NDUFAF8 TMEM91 TOP3A RPS3 DGLUCY MARS2 HAGH PPM1K TEFM ATP5MF HAX1 MCAT TRMT61B CUL5 COQ5 NME4 ACAT1

Genes annotated directly: is active in, IBA; IEA | located in, IEA (5):
TMLHE SEC61A2 LOC718712 ME2 FASTKD2

Genes annotated directly: is active in, IEA | located in, IEA (13):
- GTPBP10 (GTP binding protein 10)
- IVD (isovaleryl-CoA dehydrogenase)
- RPUSD4 (RNA pseudouridine synthase D4)
- NMNAT3 (nicotinamide nucleotide adenylyltransferase 3)
- SUCLG2 (succinate-CoA ligase GDP-forming subunit beta)
- NADK2 (NAD kinase 2, mitochondrial)
- MTHFD1L (methylenetetrahydrofolate dehydrogenase (NADP+ dependent) 1 like)
- HSPA9 (heat shock protein family A (Hsp70) member 9)
- GPT2 (glutamic--pyruvic transaminase 2)
- SUCLA2 (succinate-CoA ligase ADP-forming subunit beta)
- SHMT2 (serine hydroxymethyltransferase 2)
- MCCC2 (methylcrotonyl-CoA carboxylase subunit 2)
- AASS (aminoadipate-semialdehyde synthase)

Genes annotated directly: is active in, IBA (19):
- BOLA3 (bolA family member 3)
- ACSM5 (acyl-CoA synthetase medium chain family member 5)
- FASTK (Fas activated serine/threonine kinase)
- ISCU (iron-sulfur cluster assembly enzyme)
- ANGEL1 (angel homolog 1)
- A0A1D5QBT1
- F7GWL3
- ACSM4 (acyl-CoA synthetase medium chain family member 4)
- FASTKD1 (FAST kinase domains 1)
- UQCC2 (ubiquinol-cytochrome c reductase complex assembly factor 2)
- TFB1M (transcription factor B1, mitochondrial)
- FASTKD3 (FAST kinase domains 3)
- FASTKD5 (FAST kinase domains 5)
- LOC696244 (acyl-coenzyme A synthetase ACSM2B, mitochondrial)
- MTERF2 (mitochondrial transcription termination factor 2)
- DMGDH (dimethylglycine dehydrogenase)
- MTERF1 (mitochondrial transcription termination factor 1)
- FDPS (farnesyl diphosphate synthase)
- CLPX (caseinolytic mitochondrial matrix peptidase chaperone subunit X)

Genes annotated directly: is active in, IEA (29):
ACO2, ALDH1B1, ALDH5A1, ALDH7A1, BCAT2, CDK5RAP1, COQ3, COX10, CPT2, ELAC2, FH, FLAD1, GADD45GIP1, GLS, HIBADH, HINT2, IDH3A, ME3, MOCS1, MRM2, MRM3, MYG1, NAMPT, PDSS2, PYCR1,
RBFA, SDHD, SLIRP, TRMT10C

Further genes annotated to more specific terms (98):
A0A1D5R394, A0A5F7ZP35, A0A5F8AC81, ACADVL, CHCHD1, CORO7, CPS1, DDX28, DNAJC15, DNAJC19, F6XUU3, F7CFF5, F7HF43, HADHA, HADHB, HSD17B10, LOC114674453, LOC702125, LOC707493, LOC718640, LRRC59, MRPL1, MRPL10, MRPL11, MRPL13,
MRPL14, MRPL15, MRPL16, MRPL17, MRPL19, MRPL20, MRPL21, MRPL22, MRPL23, MRPL28, MRPL3, MRPL30, MRPL32, MRPL34, MRPL35, MRPL36, MRPL37, MRPL38, MRPL39, MRPL4, MRPL40, MRPL41, MRPL42, MRPL43, MRPL46,
MRPL47, MRPL48, MRPL49, MRPL50, MRPL51, MRPL52, MRPL53, MRPL54, MRPL55, MRPL57, MRPL9, MRPS10, MRPS11, MRPS12, MRPS14, MRPS16, MRPS17, MRPS18A, MRPS18B, MRPS18C, MRPS2, MRPS21, MRPS22, MRPS25, MRPS26,
MRPS27, MRPS28, MRPS30, MRPS31, MRPS34, MRPS35, MRPS5, MRPS6, MRPS7, MRPS9, MTNAP1, POLQ, SCRN2, SLC25A16, SSBP1, TERT, TOP1MT, TUFM, TWNK, UQCRC1, VDAC2, VWA1, ZNF514
